ADE socket cell
Caenorhabditis elegans, WormBase anatomy annotations

anterior deirid socket cell.

Identifier: WBbt:0008416
Parent terms: is a socket cell
Child terms with annotated genes: ADEsoL (2); ADEsoR (2)

Genes expressed here: enriched, WBPaper00061340 (298):
lin-26, F53A10.2, T19A6.1, dap-1, T07A5.1, clp-10, ZK856.7, T02G5.14, fbxb-101, cyk-1, Y52B11A.20, K12G11.6, cutl-9, cdh-3, tol-1, lir-1, C14A4.13, uig-1, acl-11, lpr-6, lin-42, F58H1.5, Y51A2A.16, skat-1, Y40A1A.3,
T23B3.2, magu-3, nhr-11, T09B9.1, unc-39, fhod-1, kvs-2, ztf-29, kup-1, lit-1, ddo-3, pac-1, meg-4, sax-3, gpx-5, C11H1.7, dis-3, K02E10.6, mes-1, Y41D4A.3, Y105E8A.1, kel-8, nhr-25, C05D9.4, Y43F4A.1,
Y37A1A.4, mex-3, Y52B11A.12, crb-1, C07A9.13, C33D9.13, par-1, F13A2.10, cutl-28, cepr-104.2, cyp-33A1, gadr-5, cutl-20, clc-2, ral-1, mdss-1, W03G11.4, sym-2, ncx-3, ceh-30, bed-3, R11G1.2, F57F5.3, col-98, ceh-8,
zmp-5, C09F12.2, skpo-3, D1046.16, ced-6, F21D5.9, C01G10.15, C14H10.2, vab-3, magi-1, F21A3.3, T03D8.6, lgl-1, cutl-16, spig-17, B0228.1, rig-4, ptr-9, msa-1, C24H10.3, mab-20, Y50D7A.10, elt-6, nape-2, Y110A2AL.4,
F13E9.11, shn-1, zig-10, ugt-59, skr-21, bah-1, hmr-1, lin-33, Y51A2D.21, B0198.3, prkl-1, clec-266, fkb-7, K08E5.5, hst-3.1, nhr-221, inx-13, C07A9.5, C32B5.6, mls-2, C33D9.6, C34C12.6, B0353.1, lim-7, flp-15,
Y50E8A.1, nhr-23, T01D3.3, txbp-3, C05B5.4, ZC443.4, F59B2.8, atn-1, T10B10.8, aff-1, dpy-10, C13G3.1, vav-1, Y105C5A.1268, dre-1, let-413, C01G10.4, cal-5, zig-8, peb-1, nhr-154, T04G9.4, hrg-1, igcm-3, ntl-2.2,
fbxo-11.2, Y11D7A.3, Y71A12B.15, chtl-1, C32B5.18, C46H3.2, nssp-35, spi-1, aqp-6, cutl-3, T02E1.8, R05G6.10, pros-1, C06E7.4, F56C4.1, R07D5.2, nrf-6, bam-2, ethe-1, F52C9.5, nhr-35, nlg-1, unc-129, F23F1.4, ras-1,
C29E4.15, idpp-15, pdi-2, gln-6, srlf-31, C29F7.3, fkh-6, ten-1, ptr-15, srx-76, spp-24, nsy-4, set-20, W04A8.4, egl-38, wrk-1, Y38H6A.5, F48C5.2, nrfl-1, fah-1, cpg-20, tth-1, slt-1, sssh-1, R09A8.5,
igcm-1, hbl-1, dep-1, ZK512.1, ugt-50, fbxb-7, hil-7, cutl-24, clc-5, clc-7, B0395.3, F53A2.1, mua-3, ptr-22, myrf-1, aat-3, C17G1.5, R05D3.9, ver-3, sox-2, set-15, ifbp-1, egl-26, phlp-2, cpn-1,
memo-1, ndg-4, F49C5.12, mec-8, M01H9.5, mab-31, Y65A5A.1, blmp-1, dhs-27, cdh-1, T04F8.9, inx-12, F15B9.11, C54D10.10, gcy-22, F07C6.4, F36A2.10, cutl-23, F21G4.1, F35D2.3, fbxb-2, C47F8.1, par-3, lron-11, lpr-3,
glam-5, inx-5, magu-2, vab-1, F49F1.7, lat-1, hot-6, coh-1, hhat-2, aqp-2, scly-1, F56C11.5, chdp-1, fbxb-56, col-150, clc-8, R12C12.5, ceh-43, F32D1.3, F59E11.7, C02F12.8, F48G7.4, F34H10.3, W08A12.3, egl-18,
ceh-31, gtnt-51, dlg-1, egl-1, spr-1, Y22D7AL.6, C48B4.13, gly-6, C07G1.15, fbxc-40, hmbx-1, F59F5.7, hlh-16, T23F11.4, ZC449.5, exc-7, cutl-21, cutl-29, gpx-3, R11G1.7, R03H10.2, cyp-43A1, gfi-2

Further genes annotated to more specific terms (2):
ptr-10, tkr-1
